Organism: Homo sapiens
Source: Enrichr library Rummagene signatures
Set type: gene sets mined from supplementary tables of open-access papers
Resource: https://rummagene.com/

Labelled down (710):
ABCA1, ABCG1, ACE, ACKR3, ACOD1, ACOT1, ACOT2, ACOT6, ACOT8, ACOX2, ACSL4, ACSL5, ACY3, ADAM8, ADAR, ADCY3, ADGRB1, ADORA2A, ADPRH, AHR, AIRE, ALAS1, ANGPTL4, ANGPTL6, ANKRD22,
AP3S2, APEX2, APH1A, APOBEC3B, APOBEC3D, APOBEC3F, APOBEC3G, APOBEC3H, APOL1, APOL2, APOL3, APOL4, ARAP2, ARHGAP25, ARHGAP31, ARHGEF10L, ARL14EPL, ASB2, ASTL, ATP5PO, ATP6V1E1, ATP6V1G3, B3GNT3, B3GNT7, B4GALT5,
BAK1, BATF, BATF2, BATF3, BCL2A1, BCL6B, BET1, BID, BIN1, BIRC8, BMP8A, BMP8B, BST2, BTBD17, BTNL2, C1QTNF1, CALHM6, CALN1, CASR, CBLN3, CCDC194, CCDC28B, CCDC71L, CCL18, CCL19,
CCL22, CCL24, CCL25, CCL26, CCL3, CCL3L1, CCL3L3, CCL4, CCL4L1, CCL4L2, CCL5, CCL7, CCL8, CCM2L, CCND1, CCRL2, CD1D, CD274, CD300A, CD34, CD40, CD70, CD74, CD80, CD82,
CD86, CDC42EP1, CDC42EP2, CDC42EP3, CDC42EP5, CDH15, CEACAM21, CEP72, CHMP5, CHST7, CIITA, CINP, CISH, CLDN1, CLDN7, CMPK2, CMTM2, CNDP2, CNN1, COASY, COPB2, COPG1, COX17, COX7B2, CPNE3,
CREB3, CRYAA, CSF2, CSF2RB, CSF3, CSH1, CSH2, CSHL1, CSRP3, CST6, CTSL, CTSV, CTU1, CWC22, CXCL10, CXCL11, CXCL13, CXCL5, CXCL6, CYB561A3, CYB5A, CYB5B, CYB5R1, CYREN, DAPP1,
DAW1, DDO, DEGS1, DES, DEXI, DHRS7B, DHX58, DLGAP3, DLL1, DMBX1, DNAAF1, DNAI2, DNAJA1, DNAJB4, DNER, DOK1, DTX3L, DUSP2, DUSP29, DUSP7, ECE1, EEF2KMT, EFNB1, EGLN1, EHD1,
EHF, EI24, EIF4A3, ELAC1, ELFN2, EMC9, ENPP2, ENPP7, EPHB3, EPSTI1, ESRRA, ETS2, F2RL1, F2RL3, F8A1, F8A2, F8A3, FABP6, FAM171A2, FAM181A, FAM50B, FAM86B1, FAM86B2, FAS, FBXO6,
FCSK, FGF20, FJX1, FMR1NB, FOXA1, FRMD8, FRMD8P1, FZD6, G6PC1, GALE, GALNT12, GALNT4, GBP1, GBP2, GBP3, GCH1, GCSAM, GGA3, GGT1, GGT2P, GGT3P, GGT5, GGTLC1, GGTLC2, GGTLC3,
GH1, GH2, GJA3, GMPPB, GNAI1, GPIHBP1, GPR137, GPR21, GPR31, GPRC5B, GPSM3, GPX3, GRINA, GSDME, GSK3A, GSTM1, GSTM5, GSTO1, GTF2E1, GTPBP2, GXYLT2, HAVCR1, HAVCR2, HCAR1, HDAC3,
HDDC3, HDHD3, HELB, HELZ2, HERC6, HEXIM2, HIGD1C, HK2, HLA-DMA, HLA-DOA, HLA-DQA1, HLA-DQA2, HLA-DQB1, HLA-DQB2, HLA-DRA, HLA-DRB1, HLA-DRB3, HLA-DRB4, HLA-DRB5, HMGA1, HRH1, HSPA1A, HSPA1B, HSPB1, HTR1A,
HUWE1, ICAM1, ICAM5, IDO1, IDO2, IFI35, IFI44, IFI44L, IFIH1, IFIT1, IFIT1B, IFIT3, IFITM2, IFITM3, IFNAR2, IFNE, IGFBP1, IL12B, IL12RB1, IL15, IL15RA, IL1A, IL1B, IL1RN, IL23A,
IL27, IL2RG, IL7, INPP5B, INPP5F, INSM1, INTS5, IPPK, IRAK1, IRAK2, IRF1, IRF5, IRF7, IRF8, IRF9, ISCA2, ISG15, IST1, ITPKC, JAGN1, KBTBD8, KCNE5, KCNJ4, KCNMB1, KCNN1,
KCNN4, KCNRG, KCTD11, KCTD14, KDM4D, KDM4E, KDM4F, KIAA0040, KIF17, KLHDC7B, KLHL12, KLHL6, KMO, KRT33A, KRT7, KRT79, LAMA3, LAP3, LASP1, LDHA, LDHAL6A, LDHAL6B, LDLRAD2, LGALS9, LGALS9B,
LGALS9C, LIMK2, LIMS2, LMO2, LRRC75B, LSP1, LY6E, LY6H, LY6K, LY86, LYNX1, LYNX1-SLURP2, LZTS2, MACC1, MAD2L2, MAG, MAGEB1, MAGEB2, MAGEB4, MAP3K11, MAS1, MATR3, MBD1, MCOLN2, MED18,
MED29, MFAP1, MFSD12, MGLL, MGMT, MIA, MICAL1, MICOS10, MMP1, MMRN1, MN1, MNMIP1, MON1B, MPDU1, MPP3, MPZL2, MRC1, MRPL14, MRPL15, MRPL17, MRPL18, MRPL39, MRPS10, MRPS18A, MRPS24,
MSGN1, MTCH1, MTFP1, MTHFR, MX1, MX2, MYBPH, MYDGF, MYRF, NACC1, NAGS, NAPA, NAT1, NAT2, NBN, NCOA7, NDUFB8, NDUFS2, NECAP2, NEDD9, NEURL3, NEUROG3, NFKB1, NFKBIL1, NIPA2,
NLRP4, NMB, NMBR, NMI, NMT1, NOC3L, NOXO1, NSDHL, NUB1, NUP62, OAS1, OAS2, OAS3, OASL, OBI1, OBP2A, OBP2B, OCSTAMP, ODAPH, OGFR, OR5M11, OTOA, OTOF, PAOX, PARP14,
PARP9, PBX2, PCDHB10, PCDHB9, PDCL2, PELO, PERP, PEX19, PFKP, PGAM1, PGAM4, PGF, PHF11, PHF23, PHLDA2, PI4K2B, PIK3CD, PIK3CG, PIK3R5, PIP5K1A, PLA1A, PLA2R1, PLAU, PLBD1, PLEKHA7,
PLEKHO1, PLSCR1, PML, PNMA5, PNOC, PNPLA5, PNPT1, POC1B-GALNT4, POLR1H, PPIB, PPP1R3G, PPP4R4, PRDX4, PRICKLE3, PRKAB1, PRKAG1, PRKAG3, PRKD2, PRODH2, PRR5L, PRSS22, PSMA6, PSMB8, PSME3, PTGS2,
PUS10, PYM1, RAB24, RAB39A, RAPGEF1, RBM42, RDH11, REC8, RET, RFTN1, RGL1, RGS10, RHBDD3, RHBDF2, RHOF, RIBC2, RIPK2, RNF144B, RNF185, RNF31, RPP25L, RPS6KA1, RTCB, RTP4, RUBCN,
RUFY4, S100A14, SACK1B, SAMD14, SCARF1, SCD, SCN4A, SCYL3, SDCBP2, SDHD, SEC24A, SEC61A1, SEMA4B, SEPHS2, SERINC2, SERPINA6, SERPINB2, SERPINB6, SERPINB9, SERPINE2, SF3B4, SH3PXD2A, SHANK3, SHC1, SHFL,
SIAE, SLAMF7, SLC12A7, SLC28A2, SLC35A2, SLC37A2, SLC41A2, SLC43A3, SLC4A3, SLC7A10, SLC9A7, SLC9A8, SLCO4A1, SMAD3, SMARCA1, SMG9, SMPD1, SNX20, SOD2, SOD3, SP100, SP110, SPIB, SPINK1, SPINT2,
SPRR2A, SPRR2B, SPRR2D, SPRR2E, SPRR2F, SPRR2G, SPSB2, SQLE, SRC, SREBF1, SRI, SRP54, ST3GAL2, ST6GALNAC4, ST6GALNAC6, ST8SIA4, STARD5, STARD8, STAT1, STAT2, STEAP4, STIP1, STK10, STX12, STX18,
SYNGR2, SYP, TACO1, TAGAP, TAP1, TAP2, TAPBP, TATDN2, TATDN3, TBL2, TCOF1, TDG, TDRD7, TEX30, TFPI2, THAP3, TICAM2, TIFA, TIMM10, TIMM17B, TIPE1, TJAP1, TKTL1, TLR7, TM2D2,
TM4SF4, TMEM120A, TMEM140, TMEM151A, TMEM268, TMEM273, TMEM38B, TMEM51, TMEM69, TMEM72, TNF, TNFAIP1, TNFAIP6, TNFAIP8, TNFRSF1A, TNFRSF25, TNFRSF9, TNFSF10, TNFSF8, TNIP1, TNIP2, TNN, TNNC1, TNNI2, TNNT3,
TOMM34, TP53I11, TPMT, TPRA1, TRAF1, TRAF3IP2, TRAFD1, TRIM21, TRIM25, TRIM34, TRIM56, TRMT5, TRNAU1AP, TRPV2, TTI2, TVP23B, TVP23C, TVP23C-CDRT4, TXN2, UBAC2, UBE2Z, UBLCP1, UGT1A10, UGT1A7, UGT1A8,
UGT1A9, UNC93B1, UPB1, UPK3B, USP18, USP41P, VAV1, VGF, VHL, VPS25, VPS39, VWA5A, WARS1, WRAP53, XAF1, XIAP, XIRP1, XPNPEP2, YIPF1, ZDHHC18, ZFPM2, ZG16B, ZGLP1, ZNF185, ZNF217,
ZNF385A, ZNF526, ZNF579, ZNF821, ZNFX1, ZNG1A, ZNG1B, ZNG1C, ZNG1E, ZNG1F

Set: PMC9613467-41375 2022 1696 MOESM2 ESM.xlsx-down-logFC
Study: PMC9613467
